abnormality of the hard palate
Homo sapiens, Harmonizome dataset HPO Gene-Disease Associations

Link: http://compbio.charite.de/hpoweb/showterm?id=HP:0100737
Set type: phenotype
Association: gene-phenotype associations by mapping disease genes to disease phenotypes
Measurement: association by data aggregation

Genes (316):
ABCD3, ACTB, ACTG2, ALX1, ALX3, AMER1, ANKRD11, ANOS1, ARHGAP31, ARID1A, ARID1B, ASXL1, ATR, B3GALNT2, B3GALT6, B3GAT3, B3GLCT, B3GNT1, B9D1, B9D2, BCOR, BCR, BMP4, BMPER, BPNT2,
BRAF, BRCA2, BRIP1, BUB1, BUB1B, BUB3, C2CD3, CC2D2A, CCDC22, CD96, CDC6, CDH1, CDT1, CEP290, CEP57, CHD7, CHL1, CHN1, CHRNA1, CHRND, CHRNG, CHST14, CHSY1, CILK1, CNTN4,
COL11A1, COL11A2, COL2A1, COL4A1, COLEC11, CPLANE1, CRBN, CRKL, CRPPA, CTCF, DDX59, DHCR24, DHCR7, DHODH, DLL3, DOK7, DUSP6, EARS2, EFNB1, EFTUD2, EIF4A3, EPG5, EPHX1, ERCC4, ESCO2,
EYA1, FAM111A, FAM20C, FANCA, FANCB, FANCC, FANCD2, FANCE, FANCF, FANCG, FANCI, FANCL, FANCM, FEZF1, FGD1, FGF17, FGF20, FGF8, FGFR1, FGFR2, FGFR3, FKBP14, FKRP, FKTN, FLII,
FLNA, FLNB, FLRT3, FNBP4, FOXC2, FOXE1, FRAS1, FREM2, FTO, G6PC3, GATA1, GDF3, GDF6, GJA1, GJB2, GLI2, GLI3, GMPPB, GNAI3, GNPTAB, GNPTG, GPC3, GPC4, GRHL3, GRIP1,
HDAC8, HES7, HESX1, HOXA2, HOXD13, HS6ST1, HSPG2, HYAL1, HYLS1, IGBP1, IL17RD, IRF6, ITGA8, KANSL1, KAT6B, KCNJ2, KCNK9, KDM6A, KIF7, KIFBP, KISS1R, KLHL41, KMT2D, KRAS, LARGE1,
LBR, LETM1, LFNG, LIG4, LMNA, LMX1B, LRP5, MAP2K1, MAP2K2, MAPK1, MASP1, MBTPS2, MED12, MEGF10, MEIS2, MEOX1, MESP2, MID1, MKKS, MKS1, MSX1, MSX2, NBN, NEB, NECTIN1,
NELFA, NIPBL, NOTCH2, NSD2, NSDHL, NSMF, NSUN2, OFD1, ORC1, ORC4, ORC6, OTX2, PALB2, PAX3, PDE6D, PEX5, PEX7, PGAP3, PGM1, PHF8, PHGDH, PIEZO2, PIGL, PIGV, PLCB4,
POLR1C, POLR1D, POMGNT1, POMGNT2, POMK, POMT1, POMT2, PORCN, PQBP1, PRDM5, PROK2, PROKR2, PRRX1, PSAT1, PTCH1, PTCH2, PTDSS1, PTPN11, RAB40AL, RAD21, RAD51C, RAI1, RAPSN, RB1, RBM10,
RBM8A, RECQL4, RET, RIPK4, RNU4ATAC, RPGRIP1, RPGRIP1L, RPL11, RPL15, RPL26, RPL35A, RPL5, RPS10, RPS17, RPS19, RPS24, RPS26, RPS29, RPS7, RUNX2, RXYLT1, SATB2, SCARF2, SEC23A, SEMA3A,
SEMA3E, SEPTIN9, SF3B4, SH2B1, SHH, SIX1, SIX3, SIX5, SLC26A2, SLC35D1, SLX4, SMAD3, SMAD4, SMARCA4, SMARCB1, SMARCE1, SMC1A, SMC3, SMOC1, SMS, SOX10, SOX11, SOX2, SOX3, SOX9,
SPECC1L, SPRY4, STAC3, STAMBP, STAT3, SUFU, SUMO1, TACR3, TBX1, TBX15, TBX22, TBX4, TBX6, TCOF1, TCTN2, TCTN3, TFAP2A, TGFBR1, TGFBR2, TGIF1, TMCO1, TMEM216, TMEM231, TMEM67, TP63,
TRPV4, TWIST1, UBB, VAX1, WASHC5, WDPCP, WDR11, WNT3, WNT5A, WNT7A, XYLT1, YAP1, ZEB2, ZMPSTE24, ZNF469, ZSWIM6
